# pdzrhogef

Organism: Homo sapiens
Source: Harmonizome dataset GeneRIF Biological Term Annotations
Set type: biological term
Association: gene-biological term associations from literature-supported statements describing functions of genes
Measurement: association by literature curation

Genes (7):
ARHGEF1 ARHGEF11 ARHGEF12 PLXNB2 PTK2 RAPGEF2 RHOA
